Gene set: VMRC-MELG
Species: Homo sapiens
Database: Harmonizome dataset COSMIC Cell Line Gene Mutation Profiles
Description: cell line derived from skin (Catalogue of Somatic Mutations In Cancer)
Set type: cell line
Association: gene-cell line associations by mutation of gene in cell line
Measurement: gene mutation by data aggregation

Genes (355):
ADAMTSL2, MYH11, GRID2, HLA-DRB1, TET3, DOK7, UMODL1, EXOC6B, TTF2, SUPT6H, IGDCC3, UPRT, CCDC144CP, ARAP3, ZNF12, DPEP1, ESPN, LRP1B, CTTN, BMP3, NOB1, APOH, LRRC15, PALB2, MRPL37,
OR2T11, CDHR5, MKNK1, TRPC4, IGSF1, FETUB, MEGF11, LRRC4C, LRRC4B, ATF4, FRG1, F5, MYOCD, CNTN6, LRRN1, NBPF20, CASK, SLC9C2, LAMA5, ITPR2, DUXA, PLSCR5, TRRAP, GIT2, SIGLEC16,
FNDC1, DDX28, ANPEP, YEATS2, CLINT1, RTL4, MGAM, MUC6, POMT2, KRTAP10-2, SRPK3, CAMK2D, FHOD3, CASP9, HMCN1, TSHZ3, EPC2, UGT2A1, HAL, TMIGD1, KCNH5, CLEC16A, SLITRK4, CSMD3, CHRNE,
OSBPL3, ZNF197, MPP3, RIPK3, ZBTB39, ATP13A4, SAG, GRIN2A, CYP2C18, PTPN11, ANKRD11, CILP2, WDFY4, IFIH1, PKD1L3, GRM2, CGN, PPP1R18, OR11H6, NEK10, CCDC141, TMEM35A, TRIM64C, FOXP3, RHOT1,
ANK2, MACF1, CTAGE1, DGKH, NFATC2, FUT5, ZNF852, MYH2, HMGA1, SCUBE2, PGK1, KMT2C, FAM174A, TJAP1, ESRRB, MAN2A2, OR4A13P, SCN11A, SPTBN5, SND1, LIG3, ADGRE2, ZNF280C, NPSR1, HPD,
ZNF432, METRNL, PCDHGA10, ENPEP, CFHR4, MYBPC1, VASH1, ZSCAN21, LRRTM4, SPPL2C, CRELD2, NPHS1, CLPP, TGIF2LX, FAM178B, BRAF, AQP7, CDKN2A, TMEM116, LTBP2, KRT76, KIF3C, PPP1R2, ARHGEF16, GPNMB,
SHISA9, OR9A2, ZNF492, CLEC4D, CACNA1G, KCTD19, SP1, WDR1, COL5A3, DNAH8, SLK, WFDC5, CREB3L1, PSD4, CAPN13, DQX1, KNTC1, CHD5, GRM8, KPTN, PCDHB18P, OR51H1, RTL8C, BCR, SEMA5B,
H1-4, LRPPRC, NFASC, GNL3L, PRKCG, RANBP9, ATP11C, P2RX2, AKAP11, CHRM5, TENM2, DKK4, TCF19, PELP1, MKLN1, BRPF3, SUSD2, CDON, MIPEP, PPP1R10, GANC, LRRTM1, HDAC9, RYR3, LY6D,
ATMIN, DONSON, HUWE1, EYS, MAP3K6, MAP1A, PCNT, OR10A6, ZNF497, OR2M5, NUP43, PCBP4, KIR2DL4, PCDHA13, ZC4H2, NPTXR, AP3D1, B3GALT5, TRO, EREG, ATP8B4, TRIM36, MRPS10, NCEH1, BCL7C,
PCDH7, MED12, GSTA1, SEMA3G, LOXL3, HELQ, USP28, ZZEF1, IPO8, ZNF680, SI, FSCB, DIO3, RPSA, JAKMIP1, ADAM29, SLC26A5, MARVELD3, TCHP, TANC2, TRPM5, ATF6, RXRG, WDR27, TC2N,
MYO7A, JAKMIP2, CSMD1, OR6B1, SFXN1, FSD2, JAG2, PLXDC2, SMC6, GIMAP7, IGFN1, ABCA9, MCMDC2, ZNF423, PCIF1, COL1A2, GPR156, DPY19L4, CYP4F8, MRPL36, NCAM1, FLNC, SLC4A1, XPNPEP2, MAGEB16,
OR6K2, SEPTIN5, TRIM26, COL7A1, GADL1, CARD14, ZDHHC9, HCFC1, OR2D3, TRPV1, OR2V1, NOD2, MTARC2, SCN3A, CRLS1, MTOR, HCAR2, FBRSL1, HNRNPAB, PAK4, MBL2, ITGA8, NUP160, NOX5, SALL1,
CLIP1, CD70, SLC8A1, OR3A2, CDH12, FMO6P, PDE4B, FREM3, KIF27, CYP19A1, UBE2O, IQGAP3, PER2, TMSB15A, ZNF334, PIP5K1A, LRRK2, EARS2, COL6A5, ZFHX3, NOTCH1, GREB1, FCRL4, CRB1, FOLH1,
COL4A6, TJP3, NLRP11, GPN2, CELSR3, KIAA1755, FAR2, OR4Q3, ANAPC2, DPP6, DGKG, ZC3H12D, KRT72, DYNC1I1, CAPN9, PRPF40B, USP29, UTRN, TNRC18, HYDIN, CDCA2, MROH2B, RIMS1, CTRC, IL10RA,
MAP3K20, SLITRK3, TTN, DROSHA, PLA2G4D
